Organism: Mus musculus
Source: DoRothEA, low-confidence levels D and E
Confidence scale: A (highest, curated) to E (lowest, predicted from motifs or co-expression)

Confidence E, positive mode of regulation (442):
Rusc1, Vsig10, Dok4, Ambra1, 2510039O18Rik, Eml2, Maml3, Lsm14b, Zfy1, Rabggtb, Nipsnap1, Tmem86a, Ttc34, Pak4, Llgl1, Fam117a, Rab5b, Ctdspl, 4933405L10Rik, Aamp, Zfp740, Tbc1d22a, Dctn2, Slc35b2, Zdhhc7,
Prdx5, B3gnt9, Lcmt2, Snap47, Slc30a7, Tmed4, Cys1, Tkfc, Suox, Peg12, Zbtb47, Cacfd1, Atp11c, Zc3h4, Aph1b, Mpnd, Zscan2, Thtpa, Keap1, 9930012K11Rik, Sp2, Nagpa, Abhd14b, Selenbp1, Med22,
6820408C15Rik, Mrpl43, Pex26, Strip1, Gba1, Exoc7, Rnf40, Usf2, Zfp512b, Retreg3, Micu1, Sufu, Tmem185a, Meak7, 4931414P19Rik, Cbx6, Fbxo27, Ces2g, Med29, Srebf2, Kat5, Lzts3, Mex3d, Hspd1, Mta3,
Prxl2b, Igf2r, Ormdl3, Nop58, Tle5, Ces2f, Pdcd5, Pex11b, Pip4k2b, Smarcb1, Actr1b, Ces2a, Ing4, Lrrc61, Aldh3a2, Tnfsf13, Pex14, Sirt3, Plcd1, Atp6v0d1, Bola1, Atp6v0e2, Naa50, Zbtb7a, Btd,
Btbd9, Dnajc30, Cdk8, Glb1, Rnf215, Ap2m1, Farsb, Hps6, Ccdc127, Mief2, Ces2c, Vps26b, Jup, Tsen34, Zfp213, Smim10l2a, Sppl3, Pskh1, Rtn2, Lrp5, Ccdc97, Erbb2, Slc25a32, Ctnnbip1, Mospd3,
Tmem80, Ces2e, Tcf19, Hycc1, Zmym3, Tmem203, Trappc6a, Usp15, Cul7, Kdm4a, Foxred2, Bcl7a, Gucd1, Mkrn1, Tmem115, Tmem102, Rab1b, Dag1, Wdr83os, Paox, Snx12, Aph1c, Yju2, Tbc1d13, Zfp362,
Usp22, Cuta, Extl3, Zfp768, Ces2b, Dnajc25, Taf6, Larp4, Pmvk, Azin2, Thra, Rab35, Amfr, Mtrr, Zmat5, Atp6ap1, Fam98c, Scrn2, Tmub2, Epb41l1, Unc93b1, Ctdsp1, Mrpl49, Tbc1d25, Vps51,
Ppp1r26, Ric8a, Zfp64, Uap1, Spryd3, Klhdc3, Ssh3, Arf5, Araf, Rhno1, Zswim9, Cyth2, Akt1s1, Ccdc102a, Pja1, Gmip, Marchf9, Pym1, Adprs, Ubtf, Taf1d, Pnma1, Rptor, Chaf1a, Wwox,
Hectd3, Pbxip1, Yipf3, Zfp821, Fzr1, Mvb12b, Ube2i, Acsf2, Fam53b, Paf1, Lrfn3, Zcchc3, Ehmt2, Zc3h7b, 0610030E20Rik, Usp5, Ipo5, Coq8b, Bcas3, Zer1, Arhgap35, Emc10, Hagh, Dgcr2, Ccdc71,
Akip1, Ubl4a, Nelfb, Cnppd1, Sack1h, Tbcc, Tysnd1, Zfy2, Ago1, Tmem9, Otud6b, Mxd4, Usp45, Cops7a, Tor2a, Inka1, Lasp1, Slc48a1, Chmp1a, Snrnp35, Dlg3, Tab1, Cd151, Frat1, Tex264,
Gpank1, Vmac, Dyrk1b, Zbed3, Supt4a, Capn1, Klc4, Uba1, Prr12, Zfp628, AU040320, Rbm15b, Tigd5, Samd4, Vps52, Zfp687, Rpusd1, Mak16, Xrcc1, Hexim1, Vat1, Cyb5d2, Pip4k2c, Ergic1, Gpr137,
Cuedc2, Ergic3, Rgp1, Tprg1l, Tcta, Retsat, Fbxl14, Slc27a1, Tesk2, Rnf121, Peli3, Sptbn2, Lgmn, Comt, Fbxl19, Pofut1, Trip6, Zfp553, Ufc1, Snx21, Pgap3, Rnf26, Zbtb12, Lamp1, Man2b2,
Slc44a2, Atxn7l3, Slc35a4, Fam168a, Glg1, Sbk1, Fn3krp, Nlrx1, Selenbp2, Tada3, Ctf1, Gnb1, Clstn1, Stk16, D17H6S53E, Rnf220, Aph1a, Spaca9, Chd8, Arhgap1, Zbtb42, Puf60, Tomm22, Sap130, Wdtc1,
Cyb5r1, Zbtb45, Atf6b, Trmt2b, Lsr, Slc25a23, Usp19, Zc3h15, Edc3, Dvl2, Tmem250, Rpp25l, Wipi2, Nfix, Ube2d1, Med11, Dda1, Abr, Vma22, Hdac11, Pdk2, Pigs, Gart, Neo1, Arfgap2,
Mapk3, Ap5s1, Tnip1, Uba5, Dalrd3, Pgpep1, Twf2, Taf6l, Bloc1s4, Glmp, Ermap, Grn, Dnase2a, Pheta2, Tmed1, Cdc42bpg, Iqsec2, Rnf167, Ptk7, Cuedc1, Ghdc, AI837181, Trappc1, Gpatch3, Med9,
Dctd, Ranbp3, Fiz1, Picalm, Ogfod3, Tmem127, Abce1, Lhpp, Agbl5, Lrp10, Dnase1l1, C030006K11Rik, Nicn1, Eif2s1, Vac14, N4bp1, Nhlrc4, Crebbp, Zbtb14, Nudcd3, Smpd1, Polr2a, Pdap1, Zfpl1, Chst14,
Alkbh4, Otud5, Lamb2, Abcc6, Sumf1, Scamp4, Dcaf11, Ahi1, Adck2, Mindy1, Marchf8, Rpf2, Pet100, Itga3, Rraga, Dennd1a, B3galt4, Ube2d3, Mrpl2, Ctbp1, Iqcn, Arid1a, Tst, Irf2bp1, Snx17,
Nfrkb, Trim41, Psap, Dnal4, Erp29, Prmt2, Pex11g, Get3, Agrn, Urod, Smarcal1, Retreg2, Tsr2, Sf3b4, Megf8, Maged2, Bag6

Transcription factor: Zbtb22 (zinc finger and BTB domain containing 22)
